Relations of Homo sapiens DHX57 in MSigDB transcription factor motif sets, through Pathway Commons

DHX57 has its expression controlled by ELK1; FOXO4; LEF1; RFX1.